Organism: Mus musculus
Source: MSigDB 2026.2.Mm, Mammalian Phenotype Ontology

Members (23):
- Ceacam2 (CEA cell adhesion molecule 2)
- Lipe (lipase E, hormone sensitive type)
- Cd36 (CD36 molecule)
- Itprid2 (ITPR interacting domain containing 2)
- Ins2 (insulin II)
- Ptpn11 (protein tyrosine phosphatase, non-receptor type 11)
- Cdkal1 (CDK5 regulatory subunit associated protein 1-like 1)
- Ppara (peroxisome proliferator activated receptor alpha)
- Ucp3 (uncoupling protein 3 (mitochondrial, proton carrier))
- Bmal1 (basic helix-loop-helix ARNT like 1)
- Hrh1 (histamine receptor H1)
- Slc27a1 (solute carrier family 27 (fatty acid transporter), member 1)
- Pnpla2 (patatin-like phospholipase domain containing 2)
- Creb3 (cAMP responsive element binding protein 3)
- Serpine1 (serine (or cysteine) peptidase inhibitor, clade E, member 1)
- Ppa1 (pyrophosphatase (inorganic) 1)
- Ninj2 (ninjurin 2)
- Agtr2 (angiotensin II receptor, type 2)
- Plin4 (perilipin 4)
- Plin5 (perilipin 5)
- Socs2 (suppressor of cytokine signaling 2)
- Ppp1r3c (protein phosphatase 1, regulatory subunit 3C)
- Adgrg6 (adhesion G protein-coupled receptor G6)

Gene list: MP_ABNORMAL_MUSCLE_TRIGLYCERIDE_LEVEL
any anomaly in the concentration of naturally occurring esters of three fatty acids and glycerol in muscle tissue
Exact source: MP:0031412
